Gene list: mmu-miR-130a-3p
Species: Mus musculus
Database: Enrichr library miRTarBase 2017
Set type: experimentally supported targets of a microRNA
Resource: http://mirtarbase.mbc.nctu.edu.tw/

Genes (18):
- Acbd5 (acyl-Coenzyme A binding domain containing 5)
- Arrdc3 (arrestin domain containing 3)
- Atxn1 (ataxin 1)
- Chrna7 (cholinergic receptor, nicotinic, alpha polypeptide 7)
- Fgfr1op2 (FGFR1 oncogene partner 2)
- Homez (homeodomain leucine zipper-encoding gene)
- Il6st (interleukin 6 signal transducer)
- Inpp5e (inositol polyphosphate-5-phosphatase E)
- Irf1 (interferon regulatory factor 1)
- Kdm2a (lysine (K)-specific demethylase 2A)
- Map3k12 (mitogen-activated protein kinase kinase kinase 12)
- Meox2 (mesenchyme homeobox 2)
- Nfia (nuclear factor I/A)
- Rhod (ras homolog family member D)
- Snx27 (sorting nexin family member 27)
- Timp2 (tissue inhibitor of metalloproteinase 2)
- Tmem25 (transmembrane protein 25)
- Zfpm2 (zinc finger protein, multitype 2)
